GNB2 (Homo sapiens): relations recorded in MSigDB transcription factor motif sets

GNB2 has its expression controlled by ARNT; CUX1; E2F1; E4F1; EBF2; EGR1; FOXF2; GABPA; GABPB2; KLF12; MAX; MYB; MYC; NR1H3; NR1H4; PAX4; PCBP1; PITX2; REPIN1; RFX1; RREB1; RXRB; SMAD4; SP1; SREBF1.
GNB2 has its expression controlled by STAT4; STAT6; TCF3; VDR; VSX1.